# mRNA 3'-UTR binding

Organism: Xenopus tropicalis
Source: Gene Ontology annotations
Aspect: molecular function
Evidence codes: IBA biological aspect of ancestor; IEA electronic annotation; ISS sequence or structural similarity

Binding to a 3' untranslated region of an mRNA molecule.

Genes annotated directly (8):
- cirbp (cold inducible RNA binding protein): enables, ISS
- cpeb3 (cytoplasmic polyadenylation element binding protein 3): enables, IEA; ISS
- elavl1 (ELAV like RNA binding protein 1): enables, ISS; IEA
- fmr1 (fragile X messenger ribonucleoprotein 1): enables, ISS; IBA
- hnrnpd (heterogeneous nuclear ribonucleoprotein D): enables, IEA
- rbm24 (RNA binding motif protein 24): enables, ISS; IBA
- tial1 (TIA1 cytotoxic granule-associated RNA binding protein-like 1): enables, IEA
- ythdf1 (YTH N6-methyladenosine RNA binding protein F1): enables, IEA

Genes annotated directly: enables, IEA; IBA (5):
- cpeb2 (cytoplasmic polyadenylation element binding protein 2)
- igf2bp3 (insulin like growth factor 2 mRNA binding protein 3)
- cpeb1 (cytoplasmic polyadenylation element binding protein 1)
- dazl (deleted in azoospermia-like)
- cpeb4 (cytoplasmic polyadenylation element binding protein 4)

Genes annotated directly: enables, IBA (34):
- angel2 (angel homolog 2)
- zar1 (zygote arrest 1)
- hnrnpa1 (heterogeneous nuclear ribonucleoprotein A1)
- hnrnpa3 (heterogeneous nuclear ribonucleoprotein A3)
- celf2 (CUGBP, Elav-like family member 2)
- gemin5 (gem nuclear organelle associated protein 5)
- pabpc4 (poly(A) binding protein cytoplasmic 4)
- LOC100490872 (polyadenylate-binding protein 1-B)
- rbm38 (RNA binding motif protein 38)
- larp4b (La ribonucleoprotein domain family member 4B)
- rbms1 (RNA binding motif, single stranded interacting protein 1)
- pum1 (pumilio RNA binding family member 1)
- cryz (crystallin zeta)
- carhsp1 (calcium regulated heat stable protein 1)
- hnrnpa2b1 (heterogeneous nuclear ribonucleoprotein A2/B1)
- pum2 (pumilio RNA binding family member 2)
- fxr1 (FMR1 autosomal homolog 1)
- secisbp2l (SECIS binding protein 2-like)
- rbms3 (RNA binding motif single stranded interacting protein 3)
- lrpprc (leucine rich pentatricopeptide repeat containing)
- celf1 (CUGBP Elav-like family member 1)
- fubp3 (far upstream element binding protein 3)
- zar1l (zygote arrest 1 like)
- serbp1 (SERPINE1 mRNA binding protein 1)
- hnrnpa0 (heterogeneous nuclear ribonucleoprotein A0)
- larp4 (La ribonucleoprotein domain family member 4)
- frx1l (FMR1 autosomal homolog 1)
- khsrp (KH-type splicing regulatory protein)
- fubp1 (far upstream element binding protein 1)
- pabpc1 (poly(A) binding protein, cytoplasmic 1)
- angel1 (angel homolog 1)
- rbms2 (RNA binding motif single stranded interacting protein 2)
- secisbp2 (SECIS binding protein 2)
- zar1l2 (zygote arrest 1 like 2)

Further genes annotated to more specific terms (11):
exosc7, exosc8, exosc9, ilf3, nudt21, XB5726464, zfp36, zfp36l1, zfp36l2, zfp36l2l, zfp36l2l.2

Identifier: GO:0003730
Synonyms: mRNA 3' UTR binding
Parent terms: is a mRNA binding
Child terms with annotated genes: mRNA 3'-UTR AU-rich region binding (14)
